transposable element silencing by piRNA-mediated heterochromatin formation
Xenopus laevis, Gene Ontology annotations

A transposable element silencing mechanism in which a Piwi-associated RNA (piRNA) triggers heterochromatin assembly. Heterochromatin is a chromatin conformation that is refractory to transcription.

Identifier: GO:0141006
Parent terms: is a piRNA-mediated heterochromatin formation; is a transposable element silencing by heterochromatin formation
Aspect: biological process
Evidence codes: ISS sequence or structural similarity

Genes annotated directly (1):
- ddx4.L (DEAD-box helicase 4 L homeolog): acts upstream of positive effect, ISS
